Gene list: FLT3 human kinase ARCHS4 coexpression
Species: Homo sapiens
Database: Enrichr library ARCHS4 Kinases Coexp
Set type: genes whose expression correlates most with the named gene across public RNA-seq samples
Resource: http://amp.pharm.mssm.edu/archs4

Genes (299):
ABHD17B, AC012314.1, AC012314.2, AC012314.3, AC012314.4, AC012314.5, AC012314.6, ACSS1, ADA, ADAM28, ADPGK, AGPS, AIF1, AK2, ANKRD13D, ANKRD28, AOX2P, AOX3P, APBB1IP, AREG, ARHGAP15, ARHGAP4, ARHGDIB, ARHGEF6, ARMC5,
ARMH1, ARPC2, ATP8B4, BAALC, BAHCC1, BLNK, BTK, C11orf21, C1orf162, C1QTNF4, C3orf80, CACNA2D4, CALHM6, CARD9, CASP2, CAT, CBFA2T3, CBFB, CCND3, CD164, CD244, CD302, CD33, CD34, CD38,
CD53, CD74, CDK6, CEACAM4, CELF2, CERKL, CHST13, CIITA, CLEC11A, CLEC2B, CLEC9A, CMAHP, CNOT8, CNPY3, CNTRL, COL24A1, CPA3, CPT1A, CPXM1, CSRNP1, CTD-3092A11.1, CTSG, CXCR4, CYBA, CYTL1,
DCK, DNTT, DOCK11, DOCK2, DOCK8, DOK3, DPP7, DUS3L, DUSP10, EAF2, EGFL7, ELF1, ELMO1, EMB, EMID1, ERG, ESYT2, ETS2, ETV6, FAM117A, FAM30B, FAM30C, FCHSD2, FES, FLI1,
FTCDNL1, FUT4, FUT7, GAPT, GFI1, GIT2, GLIPR1, GMFG, GNA15, GOLGA8J, GOLGA8M, GOLGA8N, GPX1, GRK2, GS1-124K5.9, GTF3A, GUCY1A1, H1-10, HACD4, HHEX, HLA-DMA, HLA-DMB, HLA-DPA1, HLA-DPB1, HLA-DQB1,
HLA-DRA, HLA-DRB1, HLA-DRB4, HMGN2, HOXA10, HOXA7, HOXA9, HSD17B11, HSH2D, IGHJ1, IGHJ2P, IGHJ3, IGLL1, IKZF1, IL12RB2, IL3RA, INKA1, INPP5D, IQGAP2, IRAK3, IRF2BP2, IRF5, IRF8, ITGA4, ITGA9,
ITSN2, KCNAB2, KCNE5, KLF6, LAIR1, LAT2, LGALS9, LMO2, LRRC75A, LRRFIP1, LSP1, LST1, LTK, LY86, LYL1, LYZ, MAP3K8, MAPKAPK3, MAT2A, MBNL1, MED13L, MEF2D, MFNG, MFSD1, MIS18BP1,
MPG, MPO, MS4A3, MSRB3, MYB, MYO15B, MYO1G, MZB1, N4BP2L1, NCKAP1L, NFE2, NIPAL2, NPR3, NRIP1, NRROS, NUCB2, OR52N4, ORAI3, P2RX1, P2RY14, P2RY8, PARVG, PDE7A, PIK3AP1, PIK3CG,
PIWIL4, PLAC8, PLD4, PNRC1, PRAM1, PROM1, PRSS21, PRSS57, PTGER2, PTK2B, PYCARD, RAB32, RAB37, RAB44, RAC2, RARRES2P2, RASGRP2, RASSF1, RCSD1, RFLNB, RFX8, RGL4, RGS19, RHEX, RILPL2,
RIPK2, RNASE2, RNASE6, RNF220, RNPC3, RP11-382B18.5, RP11-488L18.4, RP11-632K20.7, RP11-69L16.5, RPL10A, RPL3, RPL5, RPL9P8, RPS3A, RPS3AP5, RPS6, RREB1, RUNX1, RUNX2, SASH3, SATB1, SCCPDH, SELL, SEPTIN6, SERPINB1,
SERPINB8, SETDB2, SH3BGRL, SH3KBP1, SLC17A9, SLC22A16, SLC75A1, SMIM24, SMIM3, SOCS2, SOWAHD, SPINK2, SPN, SPNS3, SRGN, STAG3L2, STAG3L3, STING1, SYK, TARBP1, TASL, TCF3P1, TEC, TESMIN, TFEC,
TIFAB, TMEM220, TNFSF13, TOP1MT, TPP1, TPT1, TRABD, TRBVB, TRGC1, TRPM2, TSC22D3, TSPAN2, TSPAN32, TSPOAP1, TTC24, TTC7A, UBA7, UHRF1, UMODL1, VAMP8, VAV3, VPREB1, WDFY2, ZFP36L2
